Organism: Mus musculus
Source: UniBind robust binding sites
Method: ChIP-seq peaks with a well-placed motif match, within 1000 bases of a transcription start site; from most of the collection's experiments

Genes with a site, most supported first (244):
Snhg6, Gm10222, Gm28439, Gm28438, Gm28437, ENSMUSG00000073656, ENSMUSG00000094655, ENSMUSG00000093843, Xrcc5, Smarcal1, Hjurp, Hdac4, Phlpp1, Gm20753, Zbed6, Zc3h11a, Dnm3os, Mir214, Gm37644, Prrx1, Pou2f1, Gm26665, Alyref2, ENSMUSG00000094668, Dusp23,
Cox20, A730013G03Rik, Plekhg1, ENSMUSG00000046463, Marcks, Gtf3c6, ENSMUSG00000065870, Snord3a, Lin28b, Gm31763, Tmem259, ENSMUSG00000095615, Polr3b, ENSMUSG00000097309, Gm47708, LOC118567817, Thap2, Zfc3h1, Grip1os2, Ppia, Slit3, Alkbh5, C78197, Slc16a13, Nf1,
Lig3, Gm11423, ENSMUSG00000095969, ENSMUSG00000098943, ENSMUSG00000105025, ENSMUSG00000099291, ENSMUSG00000104856, Kat7, Gm11520, Rdm1, ENSMUSG00000065767, ENSMUSG00000065944, Tmub2, Hexim1, Map3k3, ENSMUSG00000043993, Ttc32, Ppp2r3c, Prorp, Mipol1, ENSMUSG00000112598, Gm48585, Zfp386, H3c10, H4c11,
H4c9, H2bc11, H2ac11, ENSMUSG00000105433, H3c7, H2bc9, H2bc4, H2ac6, ENSMUSG00000104997, H4c3, ENSMUSG00000113935, Gm5083, Mylip, Atg10, Gm29540, ENSMUSG00000114823, Poc5, Rad17, ENSMUSG00000052293, ENSMUSG00000078941, Kat6b, Gm15221, Hnrnpc, Dad1, Abhd4,
Gm49237, Rpl8, Gtpbp1, Poldip3, Rnu12, 4833422M21Rik, ENSMUSG00000090500, Hoxc5, Mir615, Nubp1, Klhl24, Senp2, Lrrc15, ENSMUSG00000116793, Morc3, 1600002D24Rik, Zfp763, Pbx2, Atf6b, Oard1, Tgif1, Gm9320, Ppm1b, 1110020A21Rik, ENSMUSG00000100345,
Cul2, ENSMUSG00000117536, Rnf14, Gm23205, ENSMUSG00000099488, Zfp608, Gm4221, C330018D20Rik, F830016B08Rik, Gm41790, Malat1, Gm37376, Smarca2, Scd2, Gm50411, ENSMUSG00000086018, Skida1, C230014O12Rik, Gm27197, Epc2, Evx2, Gm13652, ENSMUSG00000100303, Med19, Tmx2,
Gm28635, Knl1, Pcna, ENSMUSG00000087377, Fkbp1a, ENSMUSG00000087433, Manbal, Hey1, Actl6a, Gm5148, Pcdh18, Shox2, Mfsd1, Mrpl24, Ilf2, Rprd2, H3c15, Gm43109, Alg14, Gm36520, Gm33651, Gm43616, Gm43473, Runx1t1, Gm11228,
Frem1, Mllt3, Gm12631, Gm12830, ENSMUSG00000095676, Miip, Fv1, Fam185a, Ccdc146, Cox18, ENSMUSG00000094377, ENSMUSG00000096243, Anapc5, Tnrc18, ENSMUSG00000097321, Gm37883, Tmem209, Ssmem1, Cep41, Hoxa3, Gm28308, Hoxa7, Hoxa9, ENSMUSG00000086427, Ppm1k,
Lancl2, Timcc, ENSMUSG00000088699, ENSMUSG00000107558, Gm44148, H4c16, Gm43969, C2cd5, Zfp524, Fiz1, Gm44973, Zfp27, Mir7668, Gm29296, Gm38584, Fam181b, ENSMUSG00000054061, Eif3f, Zfp143, ENSMUSG00000073867, Atxn2l, Sec23ip, Gm44672, Ankrd10, Mir7238,
Gm45592, ENSMUSG00000110417, Tenm3, Arhgap10, ENSMUSG00000097882, G430095P16Rik, Gm27207, ENSMUSG00000090778, Gse1, Mir7687, 1700016A09Rik, Zfp317, Cadm1, Gm47176, Tbx18, Ppp2r3a, Scn11a, Ppp2r3d, Ogt

Transcription factor: Lmx1b (LIM homeobox transcription factor 1 beta)
